# PD243153

Organism: Homo sapiens
Source: Probes & Drugs

Targets (4):
- ADORA1 (adenosine A1 receptor): cellular pActivity 7.05
- ADORA2A (adenosine A2a receptor): biochemical pActivity 7.96; cellular pActivity 8.96
- ADORA2B (adenosine A2b receptor): biochemical pActivity 5.83
- ADORA3 (adenosine A3 receptor): biochemical pActivity 6.01
